nuclear chromosome part
Homo sapiens, Harmonizome dataset COMPARTMENTS Text-mining Protein Localization Evidence Scores

Any constituent part of a nuclear chromosome, a chromosome found in the nucleus of a eukaryotic cell. (Gene Ontology, GO_0044454)

Set type: cellular component
Association: protein-cellular component associations from automated text-mining of biomedical literature
Measurement: association by text-mining

Genes (1042):
RAD51, RPA2, TRIM21, SYCP3, CDC45, TINF2, TERF1, STN1, POT1, MLH1, RPA1, PCNA, ATM, RFC4, RFC1, RFC3, RFC5, RFC2, SYCP1, SPO11, RAD52, CHEK1, XPA, GINS4, ATR,
ATRIP, RAD9A, MCM2, MCM7, RAD17, FUT3, CASK, DNA2, WRN, H2AX, FEN1, EXO1, TOPBP1, MSH4, RPA3, SMC1B, TOP1, SYCP2, SMC3, HUS1, PRKDC, STAG3, CTC1, TP53, RAD50,
TIPIN, MRE11, RO60, SETD2, WDHD1, RMI1, SYCE1, SYCE2, SSB, SMARCAL1, SNRNP70, LIG1, HFM1, RECQL, H3-7, H3-3B, H3-3A, PURB, BRCA2, PRIM1, HORMAD1, RPA4, MUS81, BRCA1, RECQL4,
CLSPN, HLA-DRB1, SLX4, HDAC3, GEN1, TERF2, TEX12, SPSB3, ERCC5, UBTF, DMC1, ERCC4, ERCC1, RMI2, P3H4, XPC, DNTT, PLAT, TERT, MSH2, NOP10, NABP2, BOLL, RAD21, DKC1,
H2AC18, H2AC19, H2AC20, HDAC9, HSPA4, RAD18, MCM10, TENT4A, BLM, DMWD, FLVCR2, XRCC6, MLH3, H2AZ1, SUDS3, CASP3, NHP2, NF1, H2AJ, H2AC17, H2AC14, H2AC7, H2AC12, H2AC11, MACROH2A2,
H2AC8, H2AC4, H2AZ2, H2AB1, PARP1, H2AB2, SP100, MACROH2A1, HSPE1, HSPG2, STRA8, HSPA2, TOP3A, REC8, MCM8, AICDA, CDC7, MSH5, RNF212, SSBP1, SMARCA4, TIMELESS, SMARCA2, CDK2, RAD23B,
TICAM2, RFWD3, DNAH8, EME1, PIF1, ACTR8, SRCAP, MND1, GTF2H4, NCOR1, POLL, MCM4, TNKS, SPATA22, DICER1, BCAS2, GPR148, TEX11, SERTAD3, HELB, FETUB, REV1, SSBP3, NUCLEOLIN, H4C3,
H4C2, H4C1, H4C5, H4C4, H4C12, H4C11, H4C9, H4C8, H4C15, H4C6, H4C13, H4C16, H4C14, SETD1A, BRIP1, BAX, SALL4, HNRNPA1, COIL, UNG, DOCK11, MMUT, SRSF2, SUMO1, PRM1,
PPAN, DBF4, ACD, CDT1, ZNF83, CDC6, TERF2IP, MRC1, SMC1A, MGAM, POLH, HORMAD2, FANCD2, PRPH, USB1, POLD1, RECQL5, RTEL1, REV3L, FBLL1, CD79A, TRH, TICRR, HLTF, SLC39A4,
RAD54B, INO80C, RPAIN, LIG4, ZNF99, ZNF106, FAM9B, FAM9A, HDAC1, CDK1, RAX, ITGA2, NBN, YY1, HLA-DPB1, CD4, SFR1, SWI5, TP53BP1, SLX4IP, RLIM, MCAT, ESPL1, MCM5, BAZ2A,
SKIC8, KAT5, HLA-DQA1, RUVBL2, SMC6, HNRNPDL, YEATS4, RNF4, ATAD5, C9orf78, MDC1, FBN2, ZFP62, TRIP13, HNRNPC, AGGF1, MAU2, NABP1, SERPINA6, ZNF354A, MDM2, SUV39H1, LIG3, FAM9C, RNASE1,
SUCO, GINS2, TTI1, SYP, UBE2V2, POMC, CASP9, CD5, H2BC26, H2BC18, H2BC9, H2BC5, TRIP6, H2BC7, H2BC4, H2BC1, ACTR3B, NCAM1, AURKB, PRKN, CENPB, TAF9, BUB1B, MPG, ZNF827,
RPAP1, RNASEH1, SAP30, PLG, CSN1S1, RAD51D, SLC39A2, MTRF1, INS, SINHCAF, FOS, TMEM11, KCTD5, UBR2, PHF12, SBK1, SAP18, RNASEH2A, BCL2, TRIM61, HDAC4, SYCP2L, MTBP, DBT, HSPBP1,
AR, SMC2, EP400, CCNB1IP1, CBS, POLA1, OR13H1, DHH, SPAG11A, KLHL7, CHCHD7, PSG8, ANXA5, MUTYH, SKA3, DAZL, ATP5ME, SMC5, APEX1, ALB, OR10R2, CDKN1A, UBE2B, AIFM1, NKX1-1,
CBX1, ALKBH4, CLEC3B, ZNF135, SPAG11B, NEIL1, MCM6, MSH3, TG, TBL1XR1, BLOC1S4, SKA1, INCENP, HMX3, MIR223, SRY, POLB, POLI, AGA, TPSG1, SLC35B4, ANXA2, MFSD2A, LPP, RNASEH2B,
NASP, CDK7, SIN3A, POLD3, SUB1, ZSCAN4, RBFOX2, C4A, LGALS4, CASP8, CDA, CDC25A, CENPS, SAXO6, HDAC2, SPAG5, POLR1G, BIRC5, H1-6, ALPG, RRH, NFRKB, ALPL, SMARCA1, ALPP,
TSGA10, PINX1, MAP2K5, TNF, G6PD, SMG1, GPR132, BNC2, TTF1, GPI, ACP3, LDB1, HELQ, H1-3, ZNF77, WNT10A, PRL, CGGBP1, GDF9, USP1, TELO2, TCTA, NUFIP1, SUN1, S100A12,
TECTA, A2M, RRS1, PLK1, SHPRH, DNASE1L3, DNASE1, PALB2, CLPX, ZKSCAN7, IL17C, SKA2, KNL1, CKAP5, APTX, PPP1R7, MIS12, NDC80, ESCO2, NUF2, CENPC, ISYNA1, TECR, WDR83, LRPAP1,
ISCA2, ASAP2, STAG1, DTYMK, POLR2A, COPS2, GDF6, HMBOX1, AGO1, NOCT, PGK2, HDAC10, USP7, CHORDC1, GNL3, H1-7, MXD1, ZC3H12D, SMG6, GNL3L, USH1G, USP22, SUPT4H1, NPM1, BHLHE22,
AMD1, DDX39A, FKBP2, LRWD1, POLN, FBXO44, CUL4A, CHRNE, FRMD6, PLK2, AGO2, TNKS2, SMN1, IGH, SIN3B, SIRT2, GCM1, E2F4, ING2, MXI1, MRI1, FAM20C, ALKBH1, SIAH2, MNT,
PITX1, ESR1, CLOCK, ING3, SIRT7, SIRT4, SNW1, SIRT5, JAKMIP1, DNAH14, DNAH12, PPAT, MSL2, SMARCA5, PSMD13, ME3, DCLK3, SIRT6, DNAH5, DYNC1H1, PIK3CG, ATF2, MIR203A, SSBP2, IL33,
SMN2, FUBP3, SERTAD1, GAPDHS, KMT5A, ACYP2, GNRH1, ACYP1, LMNB2, SLC71A1, PHGDH, ING1, NR3C2, PDCL2, CHRM3, DNAH9, APEX2, YBX1, NXN, EGLN2, NEGR1, BTNL2, IGF2BP2, NANS, UIMC1,
POLM, SETD7, TOX, BEGAIN, RBM5, NEIL2, CD52, DIDO1, RAI1, KLHL12, PRTN3, FGF2, IFI16, RNF168, PLRG1, HSF2, NBPF10, RDH5, MSLN, PARVA, DDX11L8, SIRT3, MCMBP, HAUS3, FGD1,
PSMD14, NLRP5, PER2, TFR2, RING1, SIRT1, RBBP4, DDX11, OPLAH, FSIP1, PGK1, CPNE1, NPPA, BCR, OPA3, GGA2, WDR11, UBR5, PPP4R2, KAT8, GALK1, BAP1, CPSF3, RPL30, WDR5,
TRIM24, SON, ZNF143, HNRNPL, HNRNPUL1, SETX, NAP1L1, RPL23, SIAH1, ATAD3C, UPF1, GPS2, FANCL, STC1, IGHV3-30, PDS5B, PLOD1, LCT, MEI1, ADSL, FBXO17, MYB, H1-10, CD2, CBX3,
LBP, CASQ1, SLC50A1, SARS1, CASQ2, TMPRSS15, SRL, CALR, RPAP3, TPP1, FGF19, FOXG1, MSH6, BATF, VEZF1, MAPK7, ADAT2, SSNA1, TRDN, SENP6, DSCC1, HES4, PPP1R10, SPRY1, CHD1,
PAX9, PASK, PORCN, PGD, RNF8, COPZ1, NIPBL, CFD, RPL39, RBBP8, SUPT5H, STK39, PTTG1, CHM, PML, TPH1, USP9X, GFER, CHD7, IVL, HMGB3, PIWIL1, EOMES, HSF1, CFB,
HSPA1B, TSPAN10, FGF10, PTGS1, BPI, OXTR, FANCM, RBP3, CCKBR, TFAP2A, KRIT1, TPO, MCM3, CPSF6, HDAC6, TXN, RNF31, TGFBR2, PNLIP, DROSHA, APPL1, MAP3K5, SHBG, NOVA1, MCC,
GDF15, RLBP1, SAFB, VAX1, HNRNPM, MTHFS, EIF4A3, MAGOHB, MAGOH, XPO1, TIMM50, HDAC5, FBXW7, SERPINB3, JDP2, SIX6, CCNC, MTR, NYX, GABRA1, LARGE2, PGR, HSPA1L, POLE, TRIT1,
DERA, UNC5A, AQP5, RBM10, GHRH, RCN1, COX6A2, SLC17A5, SUPT20H, SST, MYRF, MCRS1, FOXL2, NEB, ACE, ADRM1, LINS1, CPSF1, TNFRSF11A, SKP1, NCOA4, ETS1, PAX6, NPAT, GLYAT,
EML1, UCHL3, GML, GABRB3, TLE1, DDX21, KLF11, EGLN3, BAZ1B, SPEG, CSN2, MFRP, CACNA1F, DUT, SLC2A4, WNT7A, ROM1, MTRR, RICTOR, NRIP1, RPS5, SYNM, F2, CDK10, UGCG,
ANXA1, CAND1, CAND2, UBIAD1, CACNA1S, PABPN1, FGFR1, HSD17B10, SDF4, MBP, WNT11, PEG3, DNMT3L, DLX1, KISS1, LSS, PSMC3IP, DTNA, CACNA1H, PDCD2, SELENOI, CLCN2, ZNF384, CSNK2A1, CBX5,
ZBTB14, HSD3B1, ZP3, SNRPA, CLPP, HCFC1, CDC73, EIF4E, RABEP1, FMN1, SPACA1, ANXA6, ZNF629, ZNF569, ZNF763, ZNF501, ZNF44, EBF1, VPS72, BCL6B, CDC23, PROCR, MTHFR, USP9Y, PIN1,
NAA50, MAP3K4, FPGS, MTDH, ZNF436, GNS, AMH, MNS1, GCG, CEBPD, PCCA, CKS2, QARS, CNOT2, SUMF2, SUPT6H, TRPM7, GGA3, SCIN, FANCF, INSIG2, GPC3, FGF4, ACO2, CHRM2,
M6PR, SP1, XRCC3, CAPN10, IRF4, TTN, POU5F1B, CD82, CD19, RPS6KA1, PAX2, WAPL, CUL1, MATK, MYCL, MN1, SRSF1, APBB1, POU3F3, ADH1A, MTA1, ASPH, NFATC4, PRDM9, MON1A,
TBXA2R, SRP54, GZMA, STXBP3, EPGN, KIF2C, SPIN1, CD46, MAGEA4, STS, GPRC5A, F10, KLK15, CYP26B1, PDP1, H1-8, MAF, GAA, LAX1, RUNX1T1, SLC19A3, TYK2, OTX2, OXT, TNP1,
MANF, CRNKL1, CLGN, E2F1, GGA1, KIR2DS4, ALDH1A2, ADAMTS2, NPLOC4, ITIH3, CDKN2A, CTBP2, NTSR1, CASP2, DCTN1, HSPA1A, SPG7, POU5F1, BAG6, SLC3A1, CD38, MARS1, STAP2, JMY, OPTC,
FANCI, FOXA2, CPEB1, PIDD1, AQP4, CDC16, SLC1A3, PTGDR, ST8SIA6, FOXI1, CALB1, APOA4, PMS2, CLCA4, INSIG1, PRM2, SLC25A3, PAX5, ARPP21, IL1RN, NPEPPS, PPIA, IFNGR1, UBR1, SMTNL1,
ENO1, TNFAIP3, CEACAM3, HSD17B6, PLK4, PANX1, CRYGS, GRIA4, SLC25A20, CHAT, CLCA2, DLG3, VRK2, APOA5, PGM1, MSX1, RND2, CCND2, CCK, CAMP, NOS1, FANCA, MAD2L2, CLCA1, CDC27,
CFL1, ATP11A, ENO2, CDK19, RHO, CRYGD, NEK1, RPTOR, NGF, CRTAP, ERCC2, AK1, STRN, CHGA, ACTN4, SKAP2, NLRP12, MSX2, P3H1, PAX7, UBE2A, CRMP1, PYM1, CRK, CFH,
PTGDS, OLIG2, CA6, CNP, JAK1, BANF1, STAG2, TLE4, TNFRSF1A, TUBA1A, SLC19A2, AVP, F3, PRKAR1A, PRC1, BLOC1S2, TIPARP, FKBP6, FST, SOD3, TYRP1, LMNB1, CDC14A, CD33, FOSB,
SMC4, GGT1, CCNA1, NTN1, INSL3, MRPL49, GPR162, MBD2, DDC, ATG10, NOTCH1, CD7, NRP1, PHF1, CA13, NPS, RGMB
